Organism: Macaca mulatta
Source: Gene Ontology annotations
Aspect: biological process
Evidence codes: IBA biological aspect of ancestor; IEA electronic annotation

Genes annotated directly: involved in, IBA; IEA (6):
- CHST2 (carbohydrate sulfotransferase 2)
- CHST3 (carbohydrate sulfotransferase 3)
- CHST4 (carbohydrate sulfotransferase 4)
- CHST6 (carbohydrate sulfotransferase 6)
- CHST7 (carbohydrate sulfotransferase 7)
- SUOX (sulfite oxidase)

Genes annotated directly: involved in, IEA (5):
CDO1 CHST9 ARSG CHST8 CHST1

Further genes annotated to more specific terms (212):
A0A1D5QAJ9, A0A1D5QU76, A0A5F7ZST7, ACACA, ACACB, ACLY, ACOT11, ACOT12, ACOT2, ACOT6, ACOT7, ACOT8, ACOT9, ACP3, ACSL1, ACSL3, ACSL4, ACSL5, ACSL6, ACSM1, ACSM3, ACSM4, ACSM5, ACSS1, ACSS2,
ADI1, ADO, AGXT, AHCY, AHCYL1, AHCYL2, APIP, BAAT, BCKDHB, BHMT2, BLMH, BPHL, BTD, CAMKMT, CBS, CHAC1, CHAC2, CNDP1, CNDP2, COASY, COQ5, CPS1, CROT, CSAD, CTH,
CTNS, DBT, DCAKD, DGAT1, DGAT2, DIP2A, DLAT, DLD, DLST, DOT1L, DPEP1, DPEP2, DPEP3, ELOVL1, ELOVL3, ELOVL4, ELOVL5, ELOVL6, ELOVL7, ENOPH1, ENPP1, EPX, ETHE1, F6UJ19, F7CRT4,
FAR1, FAR2, FITM2, FMO1, FMO2, FMO3, G6PD, GAMT, GCDH, GCLC, GCLM, GGT1, GGT7, GLYAT, GNMT, GPAT4, GPX1, GSR, GSS, GSTA3, GSTA4, GSTK1, GSTM1, GSTM2, GSTM3,
GSTM4, GSTM5, GSTO1, GSTO2, GSTP1, GSTT1, GSTT2B, GSTT4, GSTZ1, HAGH, HLCS, HMGCR, HMGCS1, HMGCS2, HNMT, HPGDS, HSD17B4, ICMT, INMT, KMT5A, LOC114669765, LOC696244, LOC699679, LOC700936, LOC703857,
LOC706634, LOC720345, LPO, MARS1, MAT1A, MAT2A, MAT2B, MCEE, MED8, METTL1, METTL14, MGST2, MICAL1, MLYCD, MMACHC, MMUT, MPST, MRI1, MTAP, MTHFD1, MTHFR, MTR, MTRR, MVD, MVK,
NIT1, NIT2, NNMT, NOX4, NUDT7, NUDT8, OGDH, OPLAH, OSGIN1, OXSM, PANK1, PANK2, PANK3, PANK4, PAPSS1, PAPSS2, PCCA, PDHA1, PDHA2, PDHB, PDHX, PMVK, PNMT, PPCS, PTER,
RNMT, SETD7, SETDB1, SLC19A2, SLC19A3, SLC1A1, SLC1A2, SLC25A19, SLC5A6, SLX1A, SMYD3, SOD1, SQOR, SUCLA2, SUCLG2, SULT1B1, SULT1C2, SULT1C3, SULT1C4, SULT1E1, SULT2A1, SULT2B1, SULT4A1, SULT6B1, SUV39H1,
SUV39H2, THEM4, THTPA, TPK1, TPST1, TPST2, TRMT10A, TRMT10B, TRMT10C, TST, TXNRD3, VNN1

GO term: sulfur compound metabolic process
The chemical reactions and pathways involving the nonmetallic element sulfur or compounds that contain sulfur, such as the amino acids methionine and cysteine or the tripeptide glutathione.
Identifier: GO:0006790
Synonyms: sulfur metabolism; sulphur metabolic process; sulphur metabolism
Parent terms: is a metabolic process
Child terms with annotated genes: sulfur amino acid metabolic process (30); sulfate assimilation (2); acyl-CoA metabolic process (69); glutathione metabolic process (46); biotin metabolic process (3); coenzyme A metabolic process (13); thiocyanate metabolic process (2); sulfur oxidation (3); sulfide oxidation (2); alkanesulfonate metabolic process (7); thiamine-containing compound metabolic process (6); sulfur compound biosynthetic process (70); sulfur compound catabolic process (23); S-adenosylmethionine metabolic process (35); 3'-phosphoadenosine 5'-phosphosulfate metabolic process (11); sulfation (12); hydrogen sulfide metabolic process (3)
